developmental and epileptic encephalopathy 115
Rattus norvegicus, Alliance of Genome Resources disease annotations

A developmental and epileptic encephalopathy that is characterized by severe developmental delay and epileptic encephalopathy, massive reduction of white matter, hypo-/aplasia of the corpus callosum, neurodevelopmental arrest, and early death and that has material basis in homozygous or compound heterozygous mutation in the SNF8 gene on chromosome 17q21.

Identifier: DOID:0051087
Synonyms: DEE115
Parent terms: is a autosomal recessive disease; is a developmental and epileptic encephalopathy
Evidence codes: IEA electronic annotation

Associated genes (1):
- Snf8 (SNF8 subunit of ESCRT-II): implicated via orthology, IEA based on SNF8 (Hsa)
